Organism: Homo sapiens
Source: Probes & Drugs

Targets (4):
- MAPT (microtubule associated protein tau): biochemical pActivity 4.75
- RORC (RAR related orphan receptor C): biochemical pActivity 4.95
- TAAR1 (trace amine associated receptor 1): cellular pActivity 5.45
- TGR: biochemical pActivity 4.45

Compound: PD229674
